# KLF15 (KLF transcription factor 15) (part 2 of 5)

Organism: Homo sapiens
Source: UniBind robust binding sites
Method: ChIP-seq peaks with a well-placed motif match, within 1000 bases of a transcription start site; from most of the collection's experiments

Genes with a site, most supported first, continued:
FAM86FP, AC092745.5, RIMKLB, PHC1, AC006581.2, M6PR, LOC105369728, ENSG00000291107, GABARAPL1, STYK1, LRP6, MANSC1, BORCS5, LOH12CR2, DUSP16, CREBL2, CDKN1B, APOLD1, GPRC5A, HEBP1, HTR7P1, AC023790.2, EMP1, ATF7IP, ENSG00000244573,
ENSG00000290040, H4C16, STRAP, EPS8, DERA, AEBP2, PDE3A, ENSG00000256879, PYROXD1, RECQL, GOLT1B, LDHB, ENSG00000285854, CMAS, C2CD5, ENSG00000250166, ETNK1, ETNK1-DT, DNAI7, ETFRF1, KRAS, AC087239.1, ENSG00000289928, RASSF8, RASSF8-AS1,
INTS13, FGFR1OP2, TM7SF3, MED21, STK38L, BMAL2, PPFIBP1, MRPS35, ENSG00000256377, ENSG00000256378, CCDC91, AC022364.1, FAR2, IPO8, AC012673.1, CAPRIN2, LINC00941, AC010198.1, ENSG00000291250, ETFBKMT, AMN1, AMN1-AS1, RPLP2P4, RESF1, ENSG00000255760,
BICD1, BICD1-AS1, FGD4, DNM1L, PKP2, ALG10, ALG10B, CPNE8, ENSG00000257718, KIF21A, ABCD2, LRRK2, LINC01779, GXYLT1, YAF2, PPHLN1, PUS7L, IRAK4, NELL2, DBX2, ENSG00000257319, PLEKHA8P1, ANO6, ENSG00000273015, ENSG00000289229,
ARID2, SCAF11, ENSG00000289046, SLC38A1, SLC38A2, SLC38A4-AS1, SLC38A4, AMIGO2, PCED1B, RPAP3, ENSG00000257433, RAPGEF3, SLC48A1, TMEM106C, ENSG00000279840, SENP1, PFKM, ASB8, CCDC184, ENSG00000269514, ZNF641, AC090115.1, KANSL2, CACNB3, DDX23,
RND1, ARF3, ENSG00000272822, WNT10B, DDN, PRKAG1, KMT2D, RHEBL1, LMBR1L, TUBA1B, ENSG00000258017, TUBA1A, TUBA1C, ENSG00000258101, TROAP, C1QL4, DNAJC22, SPATS2, KCNH3, AC020612.4, MCRS1, PRPF40B, FMNL3, TMBIM6, NCKAP5L,
BCDIN3D-AS1, BCDIN3D, FAIM2, AQP6, RACGAP1, SMARCD1, GPD1, CERS5, LIMA1, LARP4, ATF1, SLC11A2, RNU6-1273P, CSRNP2, POU6F1, DAZAP2, SLC4A8, GALNT6, SLC4A8-AS1, SCN8A, FIGNL2-DT, FIGNL2, ACVRL1, ACVR1B, TAMALIN,
NR4A1, ATG101, KRT80, ENSG00000257830, KRT8, KRT18, EIF4B, TNS2, TNS2-AS1, SPRYD3, IGFBP6, CSAD, ZNF740, RARG, SLC61A1, ESPL1, AAAS, SP1, PRR13, ENSG00000257379, PCBP2, MAP3K12, TARBP2, AC023509.3, ATF7,
ATF7-NPFF, ATP5MC2, CALCOCO1, LINC03233, HOXC13, ENSG00000275589, HOXC11, HOXC10, ENSG00000251151, ENSG00000273049, HOXC9, ENSG00000273046, HOXC4, LINC02381, CBX5, HNRNPA1, ENSG00000289154, ENSG00000258086, AC079313.2, ENSG00000289854, ZNF385A, ITGA5, PDE1B, TMT1B, ITGA7,
BLOC1S1, ENSG00000258311, CD63, CD63-AS1, ORMDL2, SARNP, DNAJC14, TMEM198B, MMP19, PYM1, CDK2, PMEL, AC025162.1, RAB5B, SUOX, ERBB3, PA2G4, RPL41, ZC3H10, ESYT1, AC034102.6, MYL6B, MYL6, MYL6B-AS1, SMARCC2,
AC073896.4, RNF41, NABP2, ANKRD52, COQ10A, CS, ENSG00000257303, ENSG00000144785, CNPY2, STAT2, TIMELESS, SPRYD4, GLS2, ENSG00000285528, BAZ2A, ATP5F1B, PTGES3, NACA, TAC3, NEMP1, NAB2, STAT6, LRP1, NXPH4, COXFA4L2,
INHBE, ARHGAP9, MARS1, DDIT3, LOC128125814, MBD6, KIF5A, PIP4K2C, ARHGEF25, OS9, AGAP2-AS1, TSPAN31, CDK4, MARCHF9, CYP27B1, METTL1, EEF1AKMT3, ENSG00000257921, CTDSP2, ATP23, LRIG3, LRIG3-DT, SLC16A7, USP15, MIR6125,
MON2, MIRLET7IHG, AC048341.2, DPY19L2, RXYLT1, SRGAP1, KICS2, ENSG00000243024, XPOT, TBK1, AC135279.4, RASSF3, TBC1D30, GNS, ENSG00000288591, LEMD3, LOC124902953, LINC02454, HMGA2, TMBIM4, ENSG00000228144, HELB, CAND1, SAXO6, RAP1B,
ENSG00000289173, SLC35E3, MDM2, CPM, CPSF6, YEATS4, CCT2, MIR3913-1, MIR3913-2, RAB3IP, RAB3IP-DT, CNOT2, PRANCR, KCNMB4, ENSG00000258168, ZFC3H1, THAP2, FAABTP, RAB21, TBC1D15, TPH2, ATXN7L3B, AC025257.1, GLIPR1L2, PHLDA1,
ENSG00000257839, NAP1L1, BBS10, OSBPL8, ENSG00000257526, ZDHHC17, CSRP2, AC124784.1, E2F7, PAWR, ENSG00000258048, PPP1R12A, PPP1R12A-AS1, PPFIA2, METTL25, CCDC59, TMTC2, AC091214.1, SLC6A15, ALX1, RLIG1, TMTC3, CEP290, DUSP6, AC010201.3,
ENSG00000139323, GALNT4, POC1B-GALNT4, ENSG00000270344, ATP2B1, ATP2B1-AS1, BTG1, ENSG00000245904, EEA1, ENSG00000257345, NUDT4, ENSG00000257252, UBE2N, SOCS2, SOCS2-AS1, LOC105369911, PLXNC1, CEP83, CEP83-DT, TMCC3, NDUFA12, VEZT, FGD6, NTN4, AMDHD1,
CCDC38, ELK3, CDK17, NEDD1, LINC02453, TMPO, TMPO-AS1, APAF1, IKBIP, ANKS1B, AC078916.1, BLTP3B, BLTP3B-DT, ACTR6, ENSG00000257489, GOLGA2P5, SCYL2, DEPDC4, GAS2L3, ANO4, DRAM1, WASHC3, C12orf42, NT5DC3, ENSG00000257327,
HSP90B1, TTC41P, MIR3652, UQCC6, HCFC2, GLT8D2, NFYB, TXNRD1, CHST11, SLC41A2, ALDH1L2, WASHC4, APPL2, AC078874.1, C12orf75, NUAK1, CKAP4, TCP11L2, POLR3B, RIC8B, ENSG00000257545, TMEM263, TMEM263-DT, MTERF2, CRY1,
AC078929.1, ABTB3, RNA5SP371, PWP1, ENSG00000258072, FICD, LINC01498, ISCU, CORO1C, SSH1, SVOP, ENSG00000279630, UNG, KCTD10, UBE3B, MVK, MMAB, FAM222A, C12orf76, IFT81, ATP2A2, ENSG00000289311, ARPC3, GPN3, FAM216A,
VPS29, RAD9B, ENSG00000278993, PPTC7, TCTN1, PPP1CC, VHRT, CUX2, PHETA1, LINC02356, SH2B3, ATXN2, ATXN2-AS, ALDH2, MAPKAPK5, MAPKAPK5-AS1, ENSG00000292259, ERP29, TMEM116, TRAFD1, HECTD4, PTPN11, RASAL1, CFAP73, DRC10,
TPCN1, SLC8B1, PLBD2, SDS, RBM19, ENSG00000257476, TBX3, MED13L, MIR4472-2, LINC00173, SPRING1, RNFT2, ENSG00000290033, FBXW8, TESC, ENSG00000258285, FBXO21, KSR2, RFC5, WSB2, VSIG10, PEBP1, TAOK3, HSPB8, PRKAB1,
PRKAB1-AS1, CIT, BICDL1, RAB35, RAB35-AS1, AC004263.1, PXN, RNU4-1, AC003982.1, COX6A1, ENSG00000111780, SRSF9, DYNLL1, NRAV, COQ5, CABP1, CABP1-DT, MLEC, UNC119B, ACADS, SPPL3, ENSG00000286493, ENSG00000279001, P2RX4, CAMKK2,
ANAPC5, RNF34, MIR7107, KDM2B, ORAI1, ENSG00000286586, TMEM120B, RHOF, AC084018.1, AC084018.2, PSMD9, ENSG00000256950, AC069503.4, RNU7-170P, LINC02985, MLXIP, B3GNT4, DIABLO, VPS33A, ENSG00000256861, ZCCHC8, AC127002.2, RSRC2, KNTC1, DENR,
CCDC62, HIP1R, VPS37B, ABCB9, OGFOD2, ENSG00000256028, MPHOSPH9, MTRFR, CDK2AP1, SBNO1, SBNO1-AS1, MIR8072, KMT5A, RILPL2, SNRNP35, RILPL1, DDX55, ATP6V0A2, CCDC92, ZNF664, AC068790.6, ENSG00000274874, NCOR2, UBC, MIR5188,
DHX37, BRI3BP, AACS, TMEM132B, SLC15A4, RIMBP2, STX2, RAN, ADGRD1, SFSWAP, ULK1, ENSG00000279283, PUS1, ENSG00000255992, EP400, EP400P1, NOC4L, DDX51, AC138466.1, LINC02361, ENSG00000256943, FBRSL1, MIR6763, P2RX2, PXMP2,
POLE, ENSG00000256632, PGAM5, ANKLE2, GOLGA3, CHFR, ENSG00000236617, ZNF84, ZNF84-DT, ZNF140, ZNF891, ZNF10, ENSG00000256825, ZNF268, MPHOSPH8, ZMYM5, AL355001.2, ZMYM2, GJA3, GJB2, IFT88, LOC105370103, IL17D, AL161772.1, LATS2,
MIPEPP3, LOC101928764, ZDHHC20, MICU2, ENSG00000234685, ENSG00000262619, LOC124903134, SACS, TNFRSF19, SPATA13, ATP12A, CPAP, NUP58, AL590787.1, ATP8A2, SHISA2, RNF6, AL138966.2, CDK8, WASF3, USP12, ENSG00000230641, RASL11A, GTF3A, MTIF3,
ENSG00000289827, LNX2, ENSG00000186184, CDX2, FLT3, PAN3, ENSG00000261485, FLT1, ENSG00000279393, POMP, ENSG00000289569, SLC7A1, UBL3, LINC00365, KATNAL1, ENSG00000289302, ENSG00000225039, UBE2L5, HMGB1, USPL1, HSPH1, FRY, AL138708.1, ENSG00000237637, BRCA2,
ZAR1L, PDS5B, STARD13, NBEA, DCLK1, CCDC169, CCDC169-SOHLH2, CCNA1, SERTM1, ENSG00000215486, ALG5, SUPT20H, TRPC4, ENSG00000287477, UFM1, LINC00571, FREM2, PROSER1, NHLRC3, LHFPL6, COG6, RLIMP1, FOXO1, MRPS31, SLC25A15,
SUGT1P3, WBP4, KBTBD7, MTRF1, NAA16, RGCC, DGKH, AKAP11, CCDC122, LACC1, ENSG00000226519, SMIM2-AS1, SERP2, NUFIP1, GPALPP1, GTF2F2, TPT1, ENSG00000170919, SLC25A30, ENSG00000251015, COG3, ERICH6B, CBY2, ENSG00000235366, ZC3H13,
CPB2-AS1, LCP1, LRRC63, RUBCNL, LRCH1, ESD, SUCLA2, SUCLA2-AS1, RB1, RB1-DT, RCBTB2, AL157813.1, ENSG00000289900, FNDC3A, AL161421.1, CDADC1, ENSG00000288743, CAB39L, SETDB2, RCBTB1, ARL11, EBPL, KPNA3, AL136301.1, SPRYD7,
TRIM13, MIR3613, ENSG00000176124, DLEU2, ENSG00000275559, ENSG00000276089, AL158195.1, RNASEH2B, ENSG00000233672, FAM124A, INTS6-AS1, INTS6, RPS4XP16, MIR4703, WDFY2, DHRS12, ENSG00000231856, ATP7B, ALG11, NEK3, MRPS31P5, THSD1, VPS36, ENSG00000250299, ENSG00000273784,
SUGT1, SUGT1-DT, DIAPH3, TDRD3, PCDH9, DACH1, BORA, MZT1, DIS3, PIBF1, KLF5, TBC1D4, COMMD6, LMO7, LMO7-AS1, KCTD12, AC000403.1, FBXL3, MYCBP2-AS1, MYCBP2, LOC127898562, EDNRB, OBI1-AS1, OBI1, NDFIP2,
NDFIP2-AS1, SPRY2, MIR17HG, GPC5, TGDS, GPR180, SOX21, SOX21-AS1, ABCC4, DNAJC3, DNAJC3-DT, UGGT2, HS6ST3, RAP2A, AL442067.3, IPO5, FARP1, STK24, ENSG00000224418, SLC15A1, ENSG00000260992, UBAC2, UBAC2-AS1, TM9SF2, ENSG00000280734,
ENSG00000203441, CLYBL, AL355338.1, PCCA, ENSG00000274605, GGACT, TMTC4, ENSG00000289594, TEX30, ERCC5, IRS2, RAB20, NAXD, NAXD-AS1, CARS2, ING1, PRECSIT, ARHGEF7, AL353704.1, SOX1-OT, TUBGCP3, AL139384.2, ATP11A, ENSG00000274922, MCF2L,
ENSG00000235280, ENSG00000289354, F10-AS2, PCID2, CUL4A, ADPRHL1, DCUN1D2, SLC9D1, TFDP1, TMEM255B, GAS6, GAS6-DT, RASA3, UPF3A, CHAMP1, TTC5, AL356019.1, CCNB1IP1, PARP2, AL355075.4, RPPH1, TEP1, OSGEP, APEX1, PIP4P1,
PNP, ANG, RNASE4, ENSG00000259171, SLC39A2, LOC101929718, NDRG2, ARHGEF40, ZNF219, TMEM253, HNRNPC, SUPT16H, LOC107984643, CHD8, TOX4, RAB2B, SALL2, TRAV27, DAD1, ABHD4, AC243965.2, LRP10, RBM23, ENSG00000237054, PRMT5,
PRMT5-DT, HAUS4, MIR4707, AJUBA, ENSG00000258457, ENSG00000259132, C14orf93, CDH24, LOC105370705, ACIN1, C14orf119, CEBPE, SLC7A8, RNF212B, HOMEZ, BCL2L2, PPP1R3E, BCL2L2-PABPN1, PABPN1, NGDN, AP1G2, DHRS4, DHRS4-AS1, DHRS4L1, CARMIL3,
CPNE6, NRL, PCK2, DCAF11, PSME1, EMC9, RNF31, PSME2, ENSG00000259529, IRF9, IPO4, AL136295.17, CHMP4A, ENSG00000254692, TINF2, ENSG00000289979, RABGGTA, AL096870.6, AL096870.8, DHRS1, NOP9, NFATC4, NYNRIN, KHNYN, CBLN3,
SDR39U1, ENSG00000258744, PRKD1, ENSG00000287142, G2E3, SCFD1, COCH, AP4S1, STRN3, HEATR5A, HEATR5A-DT, DTD2, ENSG00000203546, AL352984.1, ARHGAP5, ENSG00000258655, RNU6-7, AL161665.2, NPAS3, EGLN3, SPTSSA, EAPP, SNX6, RPL23AP8, CFL2,
BAZ1A, BAZ1A-AS1, SRP54, ENSG00000258704, ENSG00000151327, PPP2R3C, PRORP, ENSG00000258790, PSMA6, NFKBIA, INSM2, RALGAPA1, BRMS1L, AL162311.3, NKX2-1, ENSG00000253563, NKX2-8, PAX9, MIPOL1, TTC6, SEC23A, SEC23A-AS1, PNN, PNN-AS1, FBXO33,
LOC105370460, DORIP1, ENSG00000258633, KLHL28, TOGARAM1, PRPF39, PRPF39-DT, FKBP3, POLE2, VCPKMT, SOS2, L2HGDH, DMAC2L, CDKL1, AL359397.1, ATL1, NIN, AL133485.3, PYGL, TRIM9, TMX1, FRMD6, ENSG00000258537, RTRAF, NID2,
PTGER2, ENSG00000289424, TXNDC16, GPR137C, ERO1A, PSMC6, STYX, GNPNAT1, GNPNAT1-DT, FERMT2, AL352979.4, DDHD1, DDHD1-DT, AL365295.1, BMP4, CDKN3, CGRRF1, GCH1, SOCS4, WDHD1, MAPK1IP1L, LGALS3, DLGAP5, KTN1, KTN1-AS1,
PELI2, AL138995.1, AP5M1, EXOC5, NAA30, ARMH4, ACTR10, ARID4A, PSMA3-AS1, TIMM9, KIAA0586, DACT1, DAAM1, JKAMP, L3HYPDH, RTN1, LRRC9, AL133299.1, PCNX4, PCNX4-DT, DHRS7, PPM1A, AL049874.3, SIX1, SIX4,
MNAT1, TRMT5, SLC38A6, PRKCH, HIF1A, ENSG00000258777, HIF1A-AS3, SNAPC1, PPP2R5E, ENSG00000261242, SYNE2, ESR2, AL161756.1, MTHFD1, ENSG00000234911, ZBTB25, ZBTB1, HSPA2, HSPA2-AS1, ENSG00000289290, PLEKHG3, SPTB, ENSG00000288779, GPX2, MAX,
FUT8, ENSG00000276116, GPHN, PALS1, ATP6V1D, EIF2S1, PLEKHH1, ARG2, VTI1B, RN7SL108P, ZFP36L1, ENSG00000289626, ACTN1, ACTN1-DT, DCAF5, EXD2, SRSF5, SMOC1, LOC646548, MED6, TTC9, TTC9-DT, ENSG00000259115, MAP3K9-DT, ENSG00000275630,
PCNX1, AC004825.2, SIPA1L1, DCAF4, ZFYVE1, PAPLN, AC005280.1, ACOT6, PNMA1, PTGR2, ENSG00000258653, ZNF410, COQ6, FAM161B, BBOF1, ENTPD5, ALDH6A1, LIN52, AC005519.1, NPC2, ISCA2, LTBP2, YLPM1, DLST, PGF,
ACYP1, ZC2HC1C, TMED10, AL691403.2, AF111167.1, ENSG00000289340, ENSG00000259687, JDP2, ENSG00000259319, ENSG00000289918, TTLL5, ERG28, GPATCH2L, AC016526.4, ESRRB, ANGEL1, IRF2BPL, AC007686.3, CIPC, ENSG00000259164, ZDHHC22, TMEM63C, POMT2, GSTZ1, AHSA1,
VIPAS39, ISM2, SPTLC2, CEP128, GTF2A1, GTF2A1-AS1, SEL1L, KCNK10, PTPN21, ZC3H14, FOXN3, FOXN3-AS1, TDP1, EFCAB11, ENSG00000259053, NRDE2, ENSG00000275198, CALM1, ENSG00000287663, LINC02321, RPS6KA5, DGLUCY, GPR68, PPP4R3A, ENSG00000279286,
TC2N, FBLN5, ATXN3, CPSF2, NDUFB1, SLC24A4, LGMN, GOLGA5, ITPK1, LYSET, MOAP1, ENSG00000259066, UBR7, GON7, BTBD7, UNC79, PRIMA1, ENSG00000279593, AL132642.1, OTUB2, IFI27L2, PPP4R4, GSC, ENSG00000285205, DICER1,
DICER1-AS1, CLMN, LINC02292, SYNE3, SYNE3-AS1, BDKRB2, ENSG00000258691, ATG2B, GSKIP, AK7, PAPOLA, ENSG00000260806, AL137786.3, VRK1, CCNK, SETD3, CCDC85C, AL160313.1, CYP46A1, EVL, DEGS2, YY1, ENSG00000258982, SLC25A29, WARS1,
WDR25, BEGAIN, MIR770, DIO3, DIO3OS, MIR1247, ENSG00000258404, LINC00239, ENSG00000289049, AL118558.3, ENSG00000289482, DYNC1H1, HSP90AA1, WDR20, MOK, ZNF839, CINP, TECPR2, ANKRD9, MIR4309, RCOR1, CDC42BPB, EXOC3L4, ENSG00000288610, TNFAIP2,
ENSG00000259717, ENSG00000289917, EIF5, ENSG00000291313, MARK3, BAG5, COA8, ENSG00000256500, KLC1, AL049840.4, ZFYVE21, XRCC3, PPP1R13B, PPP1R13B-DT, AL132712.1, ATP5MJ, KIF26A, ENSG00000258748, MIR4710, INF2, ADSS1, SIVA1, AL583722.2, AKT1, ZBTB42,
ENSG00000279140, AL583810.1, CEP170B, AHNAK2, CLBA1, CDCA4, LOC124903398, JAG2, NUDT14, ENSG00000257622, BTBD6, BRF1, PACS2, TEX22, CRIP2, TEDC1, ENSG00000254279, IGHV4-80, ENSG00000259425, ENSG00000291163, NIPA2, CYFIP1, TUBGCP5, GOLGA6L2, UBE3A,
OCA2, ENSG00000291258, GOLGA6L7, LCIIAR, TJP1, AC022613.2, ULK4P3, LINC02249, FAN1, MTMR10, ENSG00000259720, LINC02352, OTUD7A, CHRNA7, KATNBL1, LPCAT4, GOLGA8B, MEIS2, AC078909.1, LINC01852, SPRED1, GPR176, GPR176-DT, EIF2AK4, BMF,
ENSG00000137843, INAFM2, CCDC9B, KNSTRN, IVD, BAHD1, CHST14, CCDC32, RPUSD2, RAD51, RAD51-AS1, RMDN3, GCHFR, DNAJC17, ZFYVE19, RHOV, ENSG00000274798, VPS18, DLL4, INO80, EXD1, CHP1, OIP5-AS1, RTF1, ITPKA,
LTK, TYRO3, ENSG00000259838, LOC105370791, MGA, MAPKBP1, JMJD7-PLA2G4B, JMJD7, AC020659.2, EHD4, PLA2G4E-AS1, TMEM87A, GANC, SNAP23, STARD9, CDAN1, TTBK2, CCNDBP1, AC068724.1, LOC124903478, MAPDA, LCMT2, TP53BP1, MAP1A, RNU6-554P,
PDIA3, CATSPER2P1, ELL3, SERF2, SERINC4, HYPK, WDR76, FRMD5, GOLM2, ENSG00000289277, CTDSPL2, ENSG00000259595, EIF3J, EIF3J-DT, TRIM69, SORD, SHF, SLC28A2-AS1, AC051619.11, SLC30A4, ENSG00000179362, BLOC1S6, ENSG00000260170, AC090527.3, SQOR,
DUT, DUT-AS1, FBN1, FBN1-DT, CEP152, ENSG00000259700, SHC4, EID1, SECISBP2L, GALK2, COPS2, ENSG00000259467, DTWD1, FAM227B, USP8, SPPL2A, TIPE3, GLDN, DMXL2, SCG3, LYSMD2, TMOD3, MAPK6, MAPK6-DT, GNB5,
ENSG00000259577, MYO5A, ARPP19, ATOSA, ENSG00000287500, RAB27A, AC018926.2, PYGO1, ENSG00000285805, PRTG, NEDD4, RFX7, LINC03065, TCF12, ENSG00000285253, TCF12-DT, CGNL1, POLR2M, ALDH1A2, ENSG00000259285, ADAM10, ENSG00000286897, MINDY2, MINDY2-DT, RNF111,
FAM81A, GTF2A2, BNIP2, ENSG00000259238, ANXA2, ICE2, RORA-AS1, RORA, AC009560.1, ENSG00000259675, VPS13C, ENSG00000259251, TPM1, ENSG00000259498, LACTB, RPS27L, RAB8B, APH1B, CA12, USP3, HERC1, SNX1, SNX22, PPIB, CSNK1G1,
TRIP4, OAZ2, PIF1, PLEKHO2, ENSG00000249240, SPG21, AC013553.4, PDCD7, CLPX, CILP, PARP16, DPP8, HACD3, SLC24A1, INTS14, DENND4A, RAB11A, MEGF11, DIS3L, DIS3L-AS1, TIPIN, MAP2K1, SNAPC5, MIR4512, ZWILCH,
RPL4, SMAD6, ENSG00000259347, SMAD3, AAGAB, IQCH, C15orf61, IQCH-AS1, MAP2K5, MAP2K5-DT, SKOR1, PIAS1, CLN6, ENSG00000260007, FEM1B, ENSG00000260657, CORO2B, NOX5, EWSAT1, GLCE, PAQR5, PAQR5-DT, ENSG00000245750, ENSG00000259215, TLE3,
UACA, LARP6, AC064799.2, MYO9A, SENP8, PKM, PARP6, CELF6, ENSG00000273025, ARIH1, ENSG00000261423, LOC646665, LOC100420930, ADPGK, ADPGK-AS1, NEO1, NPTN, CD276, STOML1, PML, ISLR, STRA6, AC090826.2, SEMA7A, UBL7,
UBL7-DT, ARID3B, AC100835.1, EDC3, CYP1A1, CSK, ULK3, SCAMP2, MPI, FAM219B, COX5A, RPP25, COMMD4, NEIL1, ENSG00000275645, MAN2C1, ENSG00000260274, SIN3A, AC105137.2, SNUPN, ENSG00000260235, IMP3, AC105020.6, SNX33, CSPG4,
ENSG00000246877, LOC101929408, ENSG00000187812, ENSG00000291009, UBE2Q2, FBXO22, ISL2, SCAPER, RCN2, TSPAN3, LINGO1-AS3, ENSG00000260776, ENSG00000290665, TBC1D2B, SH2D7, CIB2, IDH3A, SKIC8, AC090607.5, IREB2, HYKK, CHRNA5, CHRNB4, ENSG00000261303, ADAMTS7,
MORF4L1, CTSH, TMED3, MINAR1, MTHFS, AC015871.7, ST20-MTHFS, ENSG00000288604, ZFAND6, FAH, ABHD17C, MESD, TLNRD1, ENSG00000277782, CFAP161, STARD5, LOC105370921, EFL1, SAXO2, GOLGA6L9, RPS17, ENSG00000278013, ENSG00000284803, CPEB1, ENSG00000260836,
CPEB1-AS1, AP3B2, WHAMM, HOMER2, BTBD1, MIR4515, HDGFL3, ENSG00000230373, ENSG00000291260, UBE2Q2P1, LINC00933, ENSG00000291028, ZSCAN2, ENSG00000176700, ENSG00000291159, WDR73, SEC11A, ZNF592, PDE8A, AKAP13, MIR7706, KLHL25, DET1, ENSG00000173867, AEN,
ISG20, MFGE8, ABHD2, AC013565.3, POLG, POLG-DT, MIR9-3HG, AC133637.2, LOC105371031, TICRR, KIF7, WDR93, PEX11A, AP3S2, ARPIN, ARPIN-AP3S2, IDH2, ENSG00000259685, SEMA4B, GDPGP1, CIB1, ENSG00000284626, TTLL13, ENSG00000261147, NGRN,
ENSG00000275674, ENSG00000214433, ZNF774, IQGAP1, CRTC3, HDDC3, UNC45A, RCCD1, ENSG00000258384, PRC1, VPS33B, VPS33B-DT, AC068831.6, ENSG00000284946, SLCO3A1, ST8SIA2, C15orf32, LOC104613533, AC106028.2, AC106028.4, ENSG00000272888, ENSG00000289200, ENSG00000288872, CHD2, MIR3175,
RGMA, MCTP2, NR2F2, ARRDC4, FAM169BP, ENSG00000259424, ENSG00000259621, TTC23, LRRC28, MEF2A, LYSMD4, RN7SL484P, ENSG00000259655, LINS1, ASB7, ALDH1A3, CHSY1, SELENOS, SNRPA1, SNRPA1-DT, PCSK6, TM2D3, ENSG00000289028, TARS3, ENSG00000259236,
MIR6859-4, POLR3K, SNRNP25, RHBDF1, NPRL3, HBAP1, HBA1, ENSG00000290010, HBQ1, FAM234A, AXIN1, MRPL28, PGAP6, RPL23AP5, RAB11FIP3, CAPN15, ENSG00000277142, PRR35, ENSG00000282907, RAB40C, METTL26, MCRIP2, RHOT2, STUB1, STUB1-DT,
ENSG00000279441, JMJD8, FBXL16, ENSG00000279255, METRN, ANTKMT, HAGHL, CIAO3, MSLN, RPUSD1, CHTF18, LMF1, SOX8, CEROX1, C1QTNF8, CACNA1H, AC120498.6, AC120498.2, UBE2I, AC120498.9, BAIAP3, TSR3, GNPTG, UNKL, UNKL-AS1,
TELO2, JPT2, MAPK8IP3, NME3, NUBP2, SPSB3, HS3ST6, MSRB1, SNORA64, ENSG00000255513, RPS2, ENSG00000255198, SNORA78, TBL3, ENSG00000277602, GFER, SYNGR3, AC005606.2, PKD1, MIR3180-5, RAB26, MLST8, PGP, E4F1, DNASE1L2,
AC009065.1, ECI1, RNPS1, ENSG00000260778, MIR3677, MIR940, ABCA3, ABCA17P, CCNF, TEDC2, ENSG00000260874, TEDC2-AS1, NTN3, ATP6V0C, ENSG00000259784, CEMP1, MIR3178, PDPK1, ENSG00000215154, LOC652276, ENSG00000260565, KCTD5, ENSG00000279901, ELOB, AC092117.1,
FLYWCH2, ENSG00000289222, KREMEN2, PAQR4, PKMYT1, ENSG00000289281, MMP25, LOC124900372, IL32, ZSCAN10, LOC124903629, ZNF205, ZNF213, ZNF213-AS1, ZNF200, LINC00921, ENSG00000290183, ZNF263, TIGD7, ZNF75A, ZNF174, ZSCAN32, NAA60, ZNF597, ENSG00000263212,
IFT38, TRAP1, LINC01569, TFAP4, ENSG00000288935, GLIS2, PAM16, VASN, CORO7-PAM16, CORO7, HMOX2, NMRAL1, CDIP1, MGRN1, NUDT16L1, DNAAF8, ANKS3, ZNF500, ROGDI, ENSG00000285952, SEC14L5, C16orf89, EEF2KMT, AC026458.2, ENSG00000260338,
METTL22, ABAT, CARHSP1, CARHSP1-DT, USP7, HAPSTR1, EMP2, NUBP1, ENSG00000289073, DEXI, SOCS1, RMI2, LOC105371083, SNN, TXNDC11, ZC3H7A, AC010654.1, RSL1D1, ENSG00000263307, GSPT1, ENSG00000260488, CPPED1, MRTFB, MIR193BHG, BFAR,
PDXDC1, AC138932.5, NTAN1, RRN3, ENSG00000260735, PKD1P6, AC126763.1, MIR3180-4, NDE1, MARF1, MIR484, MYH11, CEP20, XYLT1, RPS15A, SMG1, ENSG00000260352, ITPRIPL2, ENSG00000261427, SYT17, TMC5-AS1, GDE1, VPS35L, KNOP1, IQCK,
GPRC5B, THUMPD1, ACSM3, REXO5, ERI2, LYRM1, DCUN1D3, LDAF1, DNAH3, CRYM, ABCA15P, SMG1P3, ENSG00000291073, ENSG00000258186, METTL9, RRN3P1, UQCRC2, AC092119.2, MOSMO, AC092119.3, SDR42E2, EEF2K, POLR3E, CDR2, CDR2-DT,
SMG1P1, RRN3P3, ENSG00000291060, SCNN1G, COG7, LOC124903667, GGA2, UBFD1, EARS2, PLK1, CHP2, ENSG00000279756, PRKCB, RBBP6, ARHGAP17, ENSG00000260714, ZKSCAN2, ZKSCAN2-DT, KDM8, XPO6, SGF29, AC020765.2, SULT1A1, AC145285.2, ATXN2L,
AC145285.3, TUFM, SH2B1, AC133550.3, ATP2A1, ATP2A1-AS1, RABEP2, NFATC2IP, ENSG00000198106, ENSG00000289029, ENSG00000290680, ENSG00000205534, ENSG00000279583, SLC7A5P1, ENSG00000288632, QPRT, MAZ, AC009133.2, PRRT2, ENSG00000238045, ENSG00000280893, CDIPT, CDIPTOSP, AC120114.2, SEZ6L2,
ASPHD1, KCTD13, ENSG00000247735, TMEM219, TAOK2, HIRIP3, INO80E, DOC2A, LOC112694756, ALDOA, AC093512.1, YPEL3, YPEL3-DT, MAPK3, CORO1A, ENSG00000261416, SMG1P5, ENSG00000273724, CD2BP2, ENSG00000260219, TBC1D10B, ZNF48, ZNF771, DCTPP1, ZNF768,
ENSG00000278922, ZNF747, ZNF747-DT, ENSG00000261459, ZNF764, ZNF688, AC002310.2, ZNF689, ENSG00000289491, ENSG00000288983, PRR14, FBRS, SRCAP, SRCAP-AS1, ENSG00000260899, TMEM265, PHKG2, RNF40, CFAP119, ZNF629, MIR762HG, MIR4519, BCL7C, MIR762, CTF1,
CTF2P, FBXL19, FBXL19-AS1, ORAI3, ENSG00000261487, SETD1A, AC135048.3, HSD3B7, STX4, ZNF668, ZNF646, ENSG00000280160, VKORC1, ENSG00000255439, BCKDK, PRSS8, FUS, ITGAX, AC026471.4, ARMC5, AC026471.1, RUSF1, RUSF1-DT, AC074050.2, CLUHP3,
KRABD5, ZNF267, C1QL1P1, VPS35, ORC6, ENSG00000260782, HDIP1, GPT2, PHKB, ITFG1, LONP2, SIAH1, N4BP1, ENSG00000289119, ZNF423, CNEP1R1, TENT4B, NKD1, CYLD, CYLD-AS1, MIR3181, AC025810.1, LINC02128, SALL1, LOC105371256,
TOX3, CHD9NB, CHD9, MPHOSPH10P1, ENSG00000261804, AKTIP, RPGRIP1L, FTO, IRX3, ENSG00000245694, IRX5, ENSG00000289307, LPCAT2, GNAO1, GNAO1-DT, AMFR, OGFOD1, NUDT21, BBS2, MT2A, MT1F, MT1X, ENSG00000259827, NUP93, NUP93-DT,
HERPUD1, NLRC5, CPNE2, ENSG00000260148, RSPRY1, PSME3IP1, ARL2BP, PLLP, CIAPIN1, COQ9, DOK4, CCDC102A, ADGRG1, KATNB1, KIFC3, USB1, ZNF319, MMP15, CFAP20, ENSG00000260927, CSNK2A2, CFAP263, NDRG4, BEAN1, BEAN1-AS1,
ENSG00000260851, TK2, CKLF, CKLF-CMTM1, CMTM3, CMTM4, DYNC1LI2, DYNC1LI2-DT, PDP2, ENSG00000288854, PHAF1, B3GNT9, TRADD, FBXL8, MATCAP1, ELMO3, FBXL9P, TMEM208, FHOD1, SLC9A5, PLEKHG4, LRRC36, KCTD19, TPPP3, HSD11B2,
AC009061.1, ATP6V0D1, ATP6V0D1-DT, RIPOR1, CTCF, LOC100505942, CARMIL2, ACD, PARD6A, ENKD1, C16orf86, TSNAXIP1, RANBP10, THAP11, NUTF2, EDC4, NRN1L, PSKH1, ENSG00000261884, SLC12A4, DPEP2, DPEP2NB, NFATC3, ESRP2, AC020978.4,
PLA2G15, SLC7A6OS, PRMT7, SMPD3, AC099521.3, ZFP90, TANGO6, UTP4, CHTF8, DERPC, SNTB2, VPS4A, PDF, NIP7, COG8, TERF2, NFAT5, MIR1538, NQO1, NQO1-DT, WWP2, PDXDC2P-NPIPB14P, PDXDC2P, ENSG00000290709, PDPR,
ST3GAL2, MTSS2, ENSG00000260156, VAC14, CMTR2, LOC102723786, ZNF19, AC009097.4, ATXN1L, ZNF821, IST1, DHODH, DHX38, TXNL4B, ZFHX3, PSMD7, PSMD7-DT, AC009053.2, PDPR2P, GLG1, FA2H, WDR59, ZNRF1, AC099508.1, LDHD,
ZFP1, BCAR1, CFDP1, AC009163.7, TMEM170A, ENSG00000261717, ENSG00000291051, TMEM231, AC025287.2, GABARAPL2, MON1B, NUDT7, WWOX, LINC01229, MAFTRR, LINC01227, CDYL2, CMC2, CENPN, ENSG00000286221, C16orf46, ENSG00000245059, GCSH, ENSG00000260643, ENSG00000284512,
PKD1L2, GAN, ENSG00000289067, CMIP, AC099524.1, ENSG00000197943, MPHOSPH6, ENSG00000261029, HSBP1, CDH13-AS2, ENSG00000288849, OSGIN1, NECAB2, MBTPS1, ENSG00000260018, HSDL1, DNAAF1, ADAD2-AS1, MEAK7, COTL1, USP10, CRISPLD2, KIAA0513, ENSG00000289551, GSE1,
GINS2, CLMB, IRF8, FOXF1, FENDRR, ENSG00000260944, FBXO31, MAP1LC3B, ZCCHC14, ZCCHC14-DT, JPH3, LOC124903750, KLHDC4, AC126696.1, MIR6775, SLC7A5-AS1, BANP, ZFPM1, ZC3H18, ENSG00000289151, CYBA, MVD, SNAI3-AS1, SNAI3, ENSG00000224888,
CDT1, APRT, GALNS, TRAPPC2L, LOC101927793, CBFA2T3, LINC02138, SLC22A31, ZNF778, ZNF778-DT, ANKRD11-AS2, ANKRD11, ENSG00000197912, CHMP1A, SPATA33, CDK10, LINC02166, SPATA2L, VPS9D1, ZNF276, FANCA, SPIRE2, TCF25, MC1R, TUBB3,
AC092143.2, CENPBD1P, AFG3L1P, DBNDD1, DRC4, URAHP, PRDM7, TLCD3A, GEMIN4, DBIL5P, AC087392.5, NXN, ABR, YWHAE, CRK, MYO1C, INPP5K, PITPNA-AS1, SLC43A2, RILP, PRPF8, AC130343.2, TLCD2, MIR22, RPA1,
SMYD4, RTN4RL1, DPH1, OVCA2, AC090617.10, MIR212, MIR132, SMG6, SRR, SGSM2, METTL16, PAFAH1B1, CLUH, AC005696.1, CCDC92B, RAP1GAP2, CTNS, SHPK, ENSG00000262304, EMC6, TAX1BP3, P2RX5, P2RX5-TAX1BP3, NCBP3, CAMKK1,
P2RX1, ZZEF1, CYB5D2, ANKFY1, UBE2G1, MYBBP1A, SMTNL2, PELP1, PELP1-DT, ARRB2, MED11, AC091153.4, GLTPD2, PSMB6, PLD2, MINK1, CHRNE, RNF167, SLC25A11, PFN1, SPAG7, AC004771.4, KIF1C, INCA1, SLC52A1,
ZNF594, ZNF594-DT, RABEP1, NUP88, RPAIN, DHX33, ENSG00000262099, DERL2, MIS12, SMIM48, NLRP1, PIMREG, TXNDC17, KIAA0753, LOC122526780, MED31, C17orf100, AC027763.2, BACC1, BCL6B, SLC16A13, SLC16A11, ASGR1, DLG4, DVL2,
PHF23, GABARAP, ENSG00000279641, ELP5, CTDNEP1, SLC2A4, YBX2, EIF5A, NEURL4, ENSG00000224647, ACAP1, KCTD11, PLSCR3, NLGN2, TMEM256, ENSG00000262481, TMEM102, CHRNB1, ZBTB4, ENSG00000181222, TNFSF13, AC016876.3, EIF4A1, ENSG00000264772, SNORA48,
MPDU1, MPDU1-AS1, SOX15, SHBG, FXR2, SAT2, ATP1B2, WRAP53, EFNB3, DNAH2, ENSG00000288748, ENSG00000288929, CYB5D1, NAA38, RNF227, CNTROB, TRAPPC1, ENSG00000279174, ENSG00000288993, PER1, VAMP2, ENSG00000263620, TMEM107, ENSG00000266824, MIR4521,
BORCS6, AURKB, LINC00324, CTC1, RANGRF, SLC25A35, LOC124903916, KRABD2, AC135178.4, RPL26, ENSG00000263809, ENSG00000288750, NDEL1, MYH10, NTN1, CFAP52, STX8, USP43, AC118755.2, GAS7, AC005291.2, SCO1, ADPRM, ZNF18, ENSG00000289910,
MAP2K4, RPL21P122, ELAC2, HS3ST3A1, COX10, COX10-DT, HS3ST3B1, PMP22, ADORA2B, TTC19, ZSWIM7, NCOR1, UBB, SNHG29, ENSG00000277108, ZNF287, ZNF624, AC098850.2, LINC03227, AC104024.3, MPRIP, AC104024.4, PLD6, COPS3, NT5M,
MED9, RASD1, PEMT, AC020558.1, DRC3, TOM1L2, GID4, ATPAF2, DRG2, MYO15A, ALKBH5, FLII, MIEF2, SMCR8, TOP3A, SHMT1, LINC02076, KRT16P4, TVP23B, PRPSAP2, SACK1G, ENSG00000262074, B9D1, AC124066.1, MAPK7,
ALDH3A2, ALDH3A1, ULK2, AKAP10, SPECC1, SPECC1-DT, USP22, TMEM11, TMEM11-DT, ENSG00000289453, AC068418.1, ENSG00000266885, WSB1, MIR4522, LINC03146, KSR1, ENSG00000263368, LYRM9, ENSG00000266202, NLK, PYY2, TMEM97, TNFAIP1, IFT20, POLDIP2
